Organism: Macaca mulatta
Source: Gene Ontology annotations
Aspect: biological process
Evidence codes: IBA biological aspect of ancestor; IEA electronic annotation

Genes annotated directly (3):
- CD180 (CD180 molecule): involved in, IBA
- GAPT (GRB2 binding adaptor protein, transmembrane): involved in, IBA
- CD19 (CD19 molecule): involved in, IEA

GO term: B cell proliferation involved in immune response
The expansion of a B cell population by cell division following B cell activation during an immune response.
Identifier: GO:0002322
Parent terms: is a B cell activation involved in immune response; is a B cell proliferation
